ZNF350 (zinc finger protein 350)
Homo sapiens, ChEA3 tissue library, urinary

Content: genes co-expressed with the factor in samples of this tissue

Co-expressed genes (299):
ZNF841 ZNF432 ZNF175 ZNF528 RP11-512G4.1 FRG1KP MTATP6P19 ZNF33BP1 ZNF91 HMGN1P16 ZNF615 RP11-255H23.5 AC005154.8 RP11-550A18.1 SOD2P1 OR5H2 OR52Q1P RP1-27C22.1 RP3-431C21.1 OR5H8 SERBP1P4 RPL5P16 AC004062.2 OR52E4 OR5H4P
CTD-2542C24.3 ZNF626 MTND5P26 CTD-3066C23.1 OR52X1P LYPLA1P2 OR5H6 RP11-108A14.2 RP1-154J13.2 RP11-255H23.2 RPS3AP23 AC009310.1 RP11-269G24.8 RP11-1070B7.1 RP11-269G24.7 RP11-44F21.4 OR52E5 ZNF613 ZNF577 RP11-351O1.3 RP11-162G10.1 INPP4B OR52L1 OR52E7P MTND2P2
RP11-410C4.2 MYBPC1 BRWD1P3 OR56A1 AC091492.2 DDX3P1 BNIP3P24 RP4-630C24.1 MTCYBP23 RP11-927P21.5 SLITRK6 SLC68A2P RPL9P30 MTND5P32 ZNF836 PPFIBP2 OR52E6 OR52L2P BNIP3P25 CYP4Z2P OR5H7P RP11-420A21.1 OR5H14 MTCYBP3 RP3-344J20.3
RP11-829H16.5 ARSDP1 AC091069.1 OR11N1P AC002429.4 RP11-995C19.2 FSIP2 REL DPRXP4 HECTD2 AC098592.7 AC013262.1 RP11-16O13.1 BNIP3P16 RP11-493E3.1 RP11-83M16.3 GCNT4 RP11-925D8.3 ABRA RP3-344J20.1 RP11-108M11.3 SPINK6 AP002530.2 OR13K1P PPP1R11P2
CRIPTOP5 VN1R78P DGKH RP13-225O21.5 ZNF708 OR5BH1P FRY ZNF33B OR56A3 RP11-393I2.2 ST3GAL5 RP11-115C21.4 AC004980.10 RP11-332O19.2 CENPUP2 ZDHHC20 BCAS1 ZNF846 RP11-798G7.4 RP11-83M16.4 RPS27P1 KB-1562D12.3 GSTM2 CAPN9 SPDYE16
AC005477.1 CTD-2218K11.3 HNRNPRP1 RP11-474D14.2 ZNF321P OMG DDX3P2 AC008746.5 RP11-274B21.1 MTCYBP32 COX6CP14 AC074141.3 PRDX2P4 TMEM154 CTC-493P15.2 COX5BP3 BNIP3P8 MTCO3P19 RPS12P24 RP11-162O14.1 RP11-162O14.2 RP1-95L4.2 RP13-619I2.2 ZNF33A ZNF616
OR1AA1P ATP6V0E1P1 RP11-90P16.1 OR13H1 CYP3A5 LCOR ARFGEF3 OR52B1P CYP4A44P NDUFS5P1 ZNF75BP NF1 BTF3L4P1 ZNF292 TMEM181 CMYA5 NPAS2 RP11-420B22.2 MTND4P10 TMC7 TET2 NPEPPS CYB5R2 SLC20A1 BNIP3P40
RP13-104F24.1 IRAG2 OR52E8 RPS12P26 SORL1 CYP19A1 POF1B AP000350.6 ADGRG6 ZNF561 SLC25A24P1 SLCO6A1 TPM3P9 AC104297.1 BNIP3P10 CTD-2331H12.5 RP11-475D10.5 FABP9 AC013410.1 ZNF486 RP11-32A1.2 FCF1P10 AP000769.1 RP11-539G18.1 OR7A19P
OR2AG1 PSD3 ZNF552 OR5AW1P OR56A4 DDI2 AC005741.2 SOS1 IKZF2 SDR42E1 ZNF107 ZNF254 ZNF649 RP11-511H9.3 AGO4 ZNF440 NFAT5 RP11-87O11.1 OR52B2 DENND2D KRTAP5-7 CROT AAK1 RP11-15D14.2 DMP1
BAZ2B ZMYM2 LONP2 RHOT1P1 ZNF493 PCNAP1 ARL14 DDX18P1 MTND1P32 RP5-1049G16.4 RP4-640E24.1 ACOXL CCSER1 ACP6 UBE2V1P1 CYP4Z1 ANKRD20A5P TRAK1 CACNA1D VPS13C ACTR3C SNX14 SPINK14 RP11-22B10.3 RP11-90P16.2
RPL37P1 SH2D4A MFSD1P1 SLK RP11-163E9.1 DUTP4 MTND4P32 TC2N CTD-2266L18.1 ARL4AP1 KRTAP5-9 RP11-30L15.4 ZNF614 SGPL1 ZNF808 GAREM1 KRR1P1 AC007000.10 CTNND1 FSBP TBX3 RP11-477E3.2 ZNF586 ZNF439 DSPP
ATOSA SESTD1 MAP4K3 AC006026.12 CAB39L OXR1 KARS1P1 RP11-556O9.3 AC006461.2 ZNF662 SPG11 IL20RA MUC2 SERINC5 RP11-5N19.3 ACER2 ZNF737 BNIP3P26 BTBD16 CAST ZNF823 MTCO3P11 PDE10A FAM204CP
